# itraconazole

Organism: Homo sapiens
Source: DSigDB
Evidence: PubChem bioassay activity

Targets (3):
- ESR1 (estrogen receptor 1): ER Potency (uM) 3.34915 uM; Potency 13.3332 uM
- NFE2L2 (NFE2 like bZIP transcription factor 2): Ratio Potency (uM) 2.81774 uM
- NR1H4 (nuclear receptor subfamily 1 group H member 4): Potency 8.412 uM
